# positive regulation of iron ion transmembrane transport

Organism: Drosophila melanogaster
Source: Gene Ontology annotations
Aspect: biological process
Evidence codes: IMP mutant phenotype

Any process that activates or increases the frequency, rate or extent of the directed movement of iron ions from one side of a membrane to the other by means of some agent such as a transporter or pore.

Genes annotated directly (2):
- Mvl (Malvolio): involved in, IMP PMID:24332855
- Sec61alpha (Sec61 alpha subunit): involved in, IMP PMID:24332855

Identifier: GO:0034761
Synonyms: positive regulation of iron ion membrane transport; positive regulation of transmembrane iron ion transport; positive regulation of transmembrane iron transport; up regulation of transmembrane iron ion transport; up-regulation of transmembrane iron ion transport; upregulation of transmembrane iron ion transport
Parent terms: is a positive regulation of iron ion transport; is a regulation of iron ion transmembrane transport; is a positive regulation of cation transmembrane transport
Regulates: positively regulates iron ion transmembrane transport
